# ephrin receptor signaling pathway

Organism: Mus musculus
Source: Gene Ontology annotations
Aspect: biological process
Evidence codes: IBA biological aspect of ancestor; IDA direct assay; IEA electronic annotation; IGI genetic interaction; IMP mutant phenotype; ISO sequence orthology; ISS sequence or structural similarity

The series of molecular signals initiated by ephrin binding to its receptor, and ending with the regulation of a downstream cellular process, e.g. transcription.

Genes annotated directly (39):
- Abl1 (Abl proto-oncogene 1, non-receptor tyrosine kinase): involved in, IGI with Epha4 PMID:24658113
- Anks1 (ankyrin repeat and SAM domain containing 1): involved in, IMP PMID:17875921; IBA
- Cdk5r1 (cyclin dependent kinase 5, regulatory subunit 1): involved in, IMP PMID:17143272
- Chn1 (chimerin 1): involved in, IMP PMID:17785183; IBA
- Crk (Crk proto-oncogene, adaptor protein): involved in, ISS; IEA; ISO
- Diaph1 (diaphanous related formin 1): acts upstream of or within, IGI with Diaph2 PMID:23890216
- Diaph2 (diaphanous related formin 2): acts upstream of or within, IGI with Diaph1 PMID:23890216
- Efna1 (ephrin A1): acts upstream of or within, IDA PMID:14988728; IDA (occurs in CNS neuron (sensu Vertebrata); occurs in forebrain) PMID:15145949 | involved in, IDA PMID:17143272; IEA; IBA; ISO
- Efna2 (ephrin A2): involved in, IDA PMID:9053851; IEA; IBA
- Efna3 (ephrin A3): involved in, IDA PMID:9053851; IEA; IBA; ISO
- Efna4 (ephrin A4): involved in, IEA; IBA
- Efna5 (ephrin A5): involved in, IDA PMID:17448994; IDA PMID:9053851; IEA; IBA; 1 more
- Efnb1 (ephrin B1): involved in, IEA; IBA
- Efnb2 (ephrin B2): acts upstream of or within, ISO | involved in, IEA; ISS; IBA; ISO
- Efnb3 (ephrin B3): acts upstream of or within, ISO | involved in, IBA
- Epha1 (Eph receptor A1): involved in, IEA
- Epha2 (Eph receptor A2): acts upstream of or within, IDA PMID:14988728 | involved in, IMP PMID:18948590; IEA; ISO
- Epha3 (Eph receptor A3): involved in, IDA PMID:21135139; IBA; ISO
- Epha4 (Eph receptor A4): involved in, IGI with Abl1 PMID:24658113; ISS; IBA; ISO; 1 more
- Epha5 (Eph receptor A5): involved in, IDA PMID:17448994; ISO
- Epha7 (Eph receptor A7): involved in, IDA PMID:11089974; IBA; IEA; ISO
- Epha8 (Eph receptor A8): involved in, IDA PMID:11416136; IDA PMID:17875921; IDA PMID:9053851; IBA
- Ephb1 (Eph receptor B1): acts upstream of or within, IDA PMID:17310244 | involved in, ISS; IBA; IEA; ISO
- Ephb2 (Eph receptor B2): acts upstream of or within, IDA PMID:17310244; IDA PMID:17686994 | involved in, IDA PMID:11585923; IDA PMID:21029865; IBA; IEA
- Ephb3 (Eph receptor B3): involved in, ISS; IBA; IEA; ISO
- Ephb4 (Eph receptor B4): acts upstream of or within, ISO | involved in, IMP PMID:10518221; IBA; IEA; ISO
- Git1 (GIT ArfGAP 1): acts upstream of or within, IDA PMID:17310244
- Lyn (Lyn proto-oncogene, Src family tyrosine kinase): involved in, ISO
- Nck1 (non-catalytic region of tyrosine kinase adaptor protein 1): acts upstream of or within, IMP PMID:19505147 | involved in, IBA; IEA
- Nck2 (non-catalytic region of tyrosine kinase adaptor protein 2): acts upstream of or within, IDA PMID:17310244 | involved in, IBA; IEA
- Ngef (neuronal guanine nucleotide exchange factor): involved in, IDA PMID:17143272
- Ntrk1 (neurotrophic tyrosine kinase, receptor, type 1): involved in, IEA
- Ntrk3 (neurotrophic tyrosine kinase, receptor, type 3): involved in, IEA
- Ptk2 (PTK2 protein tyrosine kinase 2): involved in, ISS; ISO
- Ptpn11 (protein tyrosine phosphatase, non-receptor type 11): involved in, ISS; IEA; ISO
- Rasa1 (RAS p21 protein activator 1): involved in, IEA; ISO
- Sipa1l1 (signal-induced proliferation-associated 1 like 1): involved in, IMP PMID:17785183; IMP PMID:18094260
- Ss18 (SS18, subunit of BAF chromatin remodeling complex): acts upstream of or within, IDA PMID:17686994
- Tiam1 (T cell lymphoma invasion and metastasis 1): acts upstream of or within, IDA PMID:14988728

Genes annotated directly: involved in, IBA (4):
Ephb6, Epha10, Anks1b, Epha6

Identifier: GO:0048013
Synonyms: Eph receptor signaling pathway; Eph receptor signalling pathway
Parent terms: is a cell surface receptor protein tyrosine kinase signaling pathway
